Organism: Homo sapiens
Source: Human Reference Atlas ASCT+B tables
Organ: large intestine

Gene markers (2):
keratin 19, keratin 7

Protein markers (2):
- keratin 19
- keratin 7

Cell type: transitional, large intestine
Located in: anal gland
